# Foxf1 (forkhead box F1) (part 2 of 4)

Organism: Mus musculus
Source: GTRD 18.06
Method: at least one ChIP-seq meta-cluster of the factor in the promoter, -1000 to +100 bp from the transcription start site

Bound genes, continued:
Coasy, Mllt11, C330011M18Rik, Ubxn1, Bag3, Tet2, Foxk1, ENSMUSG00000097233, Ocel1, Magoh, Dgkd, Rnmt, Tfpt, Gm28872, Gm38140, Smc5, Slc52a3, Appbp2os, Gm27240, Kcne4, Gm26953, Tulp3, Plvap, Gm17344, Zcchc14,
Sirt4, Ep400, Tnfaip8l1, Bmp2k, Rnf6, ENSMUSG00000086533, Rnf168, Exd1, Yaf2, Gbp8, Abhd4, Mpp7, Filip1l, 1700051O22Rik, Mrto4, Rexo1, Kifc3, Ap2s1, Atm, Nptxr, Ddx39a, A930007I19Rik, Thoc3, Gm43527, Brd4,
Iqch, Cep20, Mrps25, Prorsd1, D330023K18Rik, Ptpn4, Foxo4, Atp23, Taf12, Ncapd3, Tex261, Ints13, Aox1, Mkrn2, Uqcc3, Ptgr3, Mir8097, Ube2d-ps, Ccdc28a, Pcyt1a, Plin5, Nasp, Gm11827, Gm22813, Zkscan5,
Erlin1, Gm17102, Gm16267, Smpd1, Tas1r1, Gfod1, Tubgcp3, Slc25a33, Psmb5, Gm10505, St6galnac2, Taf5l, Ndufaf1, Lrrc36, Entpd6, Ubl5, Prmt5, Wdr26, Qsox1, Abhd12, Nova2, Serhl, Gata2, ENSMUSG00000097875, Zdhhc21,
Rras2, Shroom2, Synrg, Ctnna1, ENSMUSG00000106492, Mipep, Cstf2t, Bbs5, Rnf34, Hdac5, 2210408I21Rik, Uvrag, Ociad1, Dhrs11, Mir5100, Limch1, Akirin1, Stk36, Ift80, ENSMUSG00000100219, Taldo1, Trim46, Pmel, Map2k2, Copg1,
ENSMUSG00000099248, Sec11a, Ice2, Tbcc, Mcf2l, Psmd14, C2cd4b, Rad51c, Adam19, Cep78, Tm6sf1, Oxsr1, Stkld1, Acacb, Mib2, Mknk2, Dazap2, Bzw1, Fam114a2, Gemin4, Snx7, Spata2, Stab1, Stk38l, Rps6,
Mettl28, Gm42981, Twf1, C230014O12Rik, Cpeb2, Ythdf2, Myo1c, Rab35, Tmem209, Srebf2, Hnrnpa2b1, Dedd, ENSMUSG00000099760, Zfp553, Zbtb18, Atp1b1, ENSMUSG00000105788, Bmf, Commd7, Timmdc1, Mob3a, Rfesd, Dusp2, St3gal6, Mtrf1,
Ccnk, ENSMUSG00000103827, Hdc, Synj1, Tab2, Atxn1l, Cald1, Utp20, Gm37153, Dhcr24, Lrrc61, Plaur, Spdyaos, Hspbap1, Eif2b5, Taf8, 2510039O18Rik, Tecr, Dffa, Aff4, Zmym4, Nop2, Siva1, Mettl27, Hpgd,
Mrps31, Trim3, Gm42966, Slc8b1, Ndufaf3, Fam169b, Fndc3a, Map1lc3b, S100a1, Kcnc3, Txnrd1, Hdlbp, Noc4l, Skp2, Gm5533, Gm15890, Osbpl6, Nom1, Usp8, Sco1, Septin9, Ppia, Dusp14, Mexis, Ubqln2,
Inpp5f, Morn1, Epas1, C230024C17Rik, Ndufs4, Hexb, ENSMUSG00000087786, Gprin3, Cenpt, Leprot, Ddx31, Sgms2, Lama4, Zc3h10, Dnajc6, Ctbp2, Zfp579, Gm22589, Usp24, ENSMUSG00000087142, Tmem94, Gm42751, ENSMUSG00000097730, Ufsp2, Hnrnph1,
Anln, Mgat2, Flvcr2, Aplp2, Lims1, Msto1, Ttc12, Gripap1, Tspan8, Uba6, Acvrl1, Spice1, Upf1, H3c13, ENSMUSG00000083215, Htra2, ENSMUSG00000093542, Epn1, Eif1, Uqcc1, Txnl4a, Cipc, Ripor1, Zfp69, Srsf7,
Extl3, Ldha, Cdt1, Iqsec1, Cacfd1, Rpl9, Ift38, Gm37975, Stard5, Cd200r3, ENSMUSG00000087163, Slc3a2, Vti1b, Suz12, Ppp3cc, Hexa, Mterf3, Stk11ip, Mfap3l, Gm17399, Gm15627, Ubr2, Psmc5, Ubxn4, Ears2,
Zfp334, Unc13a, A430108G06Rik, Mmp14, Kdm1a, Bmp2, Gm43099, Gm43542, F730311O21Rik, Map2k3, Adamtsl2, Cdk20, Malt1, Shq1, Vps26a, Pde5a, Nupr2, ENSMUSG00000018378, Zfp809, Dram1, Mrps9, Tiam2, ENSMUSG00000095023, Pdcd6, ENSMUSG00000081592,
Xrcc3, Zfp677, Timeless, Sdhd, Nudt22, Dnajc5, Moap1, Elk4, F420014N23Rik, Tiprl, Zfp746, Tnfaip8, Ubr3, Spg21, Dennd10, Acbd5, Fyco1, Dpm3, Nucb1, Gm15958, Pdia6, Ift70b, Mrtfb, Ly6c1, Nsmce1,
Mir1903, Nfia, Odf2, Slf1, Nrf1, Gm15969, Parp2, Rbpms, Eif2ak1, Dclre1a, Eepd1, Cdk2, Tmem40, Kif13b, Zfp326, Tssk6, Meis1, Slc72a1, ENSMUSG00000097579, Raf1, Zar1-ps, Fbxo9, Manba, Dazap1, Nedd4,
Fbxw7, Pnpla2, Ranbp9, Gm20695, Mir7655, Cwc25, Map1b, Gm12506, Sema6b, Plxna4os1, Trappc14, Mcoln1, Brix1, Mmp28, ENSMUSG00000055676, Taf1c, Gstm4, Wdr70, C2, Fancd2, ENSMUSG00000042590, Tubgcp4, Noc3l, ENSMUSG00000097445, Slc33a1,
Zfp707, M6pr, Gm19583, Sirt3, Serinc4, ENSMUSG00000085658, Psmd13, Cdk1, Gdi1, Rab23, Cfap276, ENSMUSG00000098395, Ranbp2, Ttc21a, Tmem240, Kif18a, Uap1l1, Nolc1, Tnfrsf10b, Mrpl42, ENSMUSG00000104168, Hpf1, Ldb1, Taok1, Fli1,
Klhl6, Tusc3, Sgcb, Tmem86a, 4933405D12Rik, Slc30a1, Lockd, Slc25a30, C8g, Fam161b, Pdcd10, Elp5, Pgrmc2, Zfp9, 5830454E08Rik, Sharpin, Zfp281, 4930426L09Rik, H2ac6, Pxmp4, Pwwp2b, Nsmce4a, H4c18, Ktn1, Snapin,
Dusp4, Crb3, Ttc28, ENSMUSG00000056257, Arfgef3, Gm12262, Slc38a2, Sox12, Itgb3bp, Armcx1, Gale, Rmnd1, Unc5b, Amotl2, Pank2, Nop16, Pfkfb3, Arhgef2, Fkbp15, Dnajb2, Gpn2, Zbtb10, Sptbn4, ENSMUSG00000089564, Utp4,
ENSMUSG00000097353, Acbd3, Dpf2, Gm43800, Rnf169, Chek2, B4galt4, Neu3, Aspa, Cldn3, Ssh2, Rmdn3, Ccdc163, Ctsl, Rnaseh1, Aggf1, Cish, Atf6b, Gm3363, Cfap20, Slc22a21, Mtch1, Rab10os, Mief2, Rab17,
Isca1, Mir5122, Bcs1l, ENSMUSG00000073627, Degs1, Zscan12, ENSMUSG00000064208, Slc18a1, Cyld, a, Tmem87a, Apoo, Tmt1a, Cadps2, Fgfr1op2, Snrpd2, Zfp120, Diaph1, Slc61a1, Pabpc4l, Adamts13, Rpl7l1, Chi3l1, Atr, Mrps33,
Rab31, Dolk, Abcc3, Fbxl7, Gm15261, Wdr20, Gm15834, Tada2b, Tpra1, Mllt3, Dars1, Dhx38, Cracr2b, Cdk5rap1, Rab30, 6330418K02Rik, Tcerg1, Mrpl32, Elmod3, Slf2, Bst2, Tubgcp5, Spmip3, Stx7, Foxred1,
Tceal9, Akap10, Gm5113, Rflnb, Gm37008, ENSMUSG00000097442, Dnajc4, Mical1, Bola3, Elavl2, Tsnaxip1, Tpgs1, Itih6, Shf, Sbds, Abcg3, B230354K17Rik, Rtl8a, Rnf38, H2bc4, Sltm, Rnasel, Gadd45g, Plekhf2, Xylt2,
Mrpl55, Poglut2, Psmd8, Sugp1, C330018D20Rik, Arpc2, Nudcd2, Armc8, Klhl2, Wdr3, Tjp2, Gm38227, Tle1, Mir207, Zbtb44, Dsel, Gm37587, Tmem177, Hsd17b11, Ipp, Gm49339, Cry2, Nucleolin, Mir5103, Ikbip,
Hinfp, Rfc3, Gga3, Sh3glb1, Paox, Rps3, Gm27510, Sh3bp1, Trp53i13, Prmt6, Ndufs5, L3mbtl3, Gm11042, ENSMUSG00000086828, Ankrd50, Gprc6a, ENSMUSG00000080527, Myo18a, Psmf1, Spryd4, Galnt4, Cope, Osbpl7, Dcaf17, Ccs,
Emc3, Zyx, Rsrp1, Adam28, Osgepl1, Cenatac, Tead2, Skic3, Fads3, Arid3b, Ran, Dusp3, Col4a2, Bphl, Acer2, 2310009B15Rik, Asic2, Tm9sf2, Znrf2, ENSMUSG00000090642, Cep68, Commd5, Hspb8, ENSMUSG00000088932, Mpg,
Ccdc88a, Wdr45, Ssr2, Mir219c, Nmt2, Atp6v1c2, ENSMUSG00000096946, Ptgis, Vhl, Snord59a, ENSMUSG00000029720, ENSMUSG00000104603, Prelid1, Smad1, Preb, Hras, Dctn5, 6030443J06Rik, Naa16, Rpap1, Uggt2, Fam151b, Il1rn, Pgpep1, Runx1t1,
Zfp617, Nup43, 9430037G07Rik, 5031439G07Rik, Kif7, Ak1, Cnpy3, Pgm3, Cntnap2, Coa6, Tedc1, Ldb2, Tcim, Gm13976, Fem1c, Actr6, Ogg1, Rpl6, Cdrt4os1, Ccz1, Eps15l1, Slc37a3, Arpc5l, Gm14221, Slco2a1,
Flot1, ENSMUSG00000086216, Zbtb16, Nipbl, Wdr43, Nkd2, Adam3, Cryzl2, Atp8b2, Vamp3, Prdm16os, Nes, Baiap2, Tgfbrap1, Styxl1, Mras, Palb2, Inpp4a, Gm43057, Mir17hg, Atp5mc2, Zwint, Ippk, Clns1a, Hgsnat,
Trim21, Tcf7l1, Ngly1, Mitf, Pop4, Bid, Acer3, Crispld2, Acyp1, Rusf1, C130060C02Rik, Tmcc2, Rgl1, St3gal5, ENSMUSG00000094608, Fhl1, Epb41, Lrrc57, Clcn4, Taf1, Prdx2, Acox3, Ndufa5, Cers4, ENSMUSG00000098669,
Hccs, Mtbp, Gm29151, Tmem185a, Serpine1, Trmt6, Tmem158, Pld3, Cd44, Galnt1, Spint2, Gss, ENSMUSG00000086251, Rgs2, Ppil3, Doc2b, Anxa11, ENSMUSG00000097595, Bub3, Sec63, Efcab11, Gm37852, ENSMUSG00000097103, Nus1, Ccl2,
Tars3, Pde6d, Rpl10a, Vcpkmt, Cflar, Gm11537, Mir30b, Eapp, Gm15050, Hsf4, BB365896, Gm16174, Cenpe, Hnrnph3, Gm20540, Hs2st1, Papolg, Ndufb9, Gemin6, Brwd3, ENSMUSG00000097002, Rps5, Bscl2, Sh3bgr, Trp53bp2,
Nubpl, Taf5, Kif23, Slc25a3, Serac1, Cysltr1, Gm42805, Cbs, Ier3ip1, Tmem208, Hp1bp3, ENSMUSG00000055323, Slc60a2b, Milr1, Hmbox1, Zfp11, Ndufaf8, Hbp1, Ptbp3, Hax1, Gng11, Adamts10, Papola, Nelfcd, Smc2,
Gm15336, Capn2, Bbs12, Eif3k, Coro2b, 6330409D20Rik, Dync2i2, Polr2d, Traf3ip2os1, Plaa, Grina, Mrps16, Mir7668, Nr1h4, Coa8, Cdnf, Pim1, Jag1, Mospd1, Pacsin3, Tubb5, Vnn1, Pak4, Khnyn, Ythdf1,
ENSMUSG00000085048, Selenon, Rraga, Rtca, Trim39, Mettl8, Ackr5, Xrcc5, H2az1, Mrpl49, Cnot10, Map4k5, Gm42683, ENSMUSG00000098432, Purb, Tepsin, Ndufb11, Nfe2l2, Eef1a1, ENSMUSG00000097317, Plscr3, Prom1, D030040B21Rik, Otub1, Ccdc13,
Nuak2, Csf2rb, Mycbp2, 2510009E07Rik, Entpd5, ENSMUSG00000085395, Atp5mf, 1700086P04Rik, Ttc41, Atp6ap1, Sf3b1, Tmem140, St3gal1, Rps27a, 6530402F18Rik, Snx13, Nt5dc1, 1810013D15Rik, Gm42020, Dph3, Skap2, Fam174a, Limk1, Zbtb48, Ptprk,
Egln3, Zdhhc13, Brd1, Uhrf2, Chuk, Sanbr, Tmem204, Dkc1, Alg2, Phf14, Anapc4, ENSMUSG00000101678, Stbd1, Ttf1, Kcnip3, Bcdin3d, Ctdspl, ENSMUSG00000074052, Nop58, ENSMUSG00000089744, Jpx, Gm5370, Catip, Apbb1, Slc17a5,
Ireb2, Timm44, Pheta2, Capn7, Myadm, Prdx1, Gm37914, Paxbp1, 1110019D14Rik, Tnfsf13, Cstf2, Ythdc1, Vcpip1, ENSMUSG00000065187, Vps26b, ENSMUSG00000106282, Prickle3, Rap1gap, Calm2, Tpp2, Il11ra1, Cdc42bpa, Gm15444, ENSMUSG00000092368, Pick1,
Maco1, Gm37296, Tbc1d2, Tle5, Uxs1, Irf6, Atg3, Gm42838, 2610027K06Rik, Fastk, Coa4, Gm15559, Usp19, Cndp2, Tcf7, Mpnd, Hddc2, Bok, Fkbp5, Vps53, Ggcx, Dhx30, Chic2, ENSMUSG00000102924, Pfas,
Actr10, Fam135a, Tgds, Atp5f1a, Gm14379, Arl15, Pik3r6, Catsper2, Ammecr1l, Aox3, Pfn1, Nkiras1, Mkln1os, Ddit4, Slc35b4, Lrriq3, Snora64, Gm12532, Lrmda, Sort1, Ranbp1, Fzd10, Cdcp1, Vamp8, Bak1,
Cdyl, Tmcc1, Cep72, Gcsh, Atp6v1g1, Ube2a, Pdk4, Atad1, Tbkbp1, Tti2, H4c2, Hebp1, ENSMUSG00000087497, Hscb, Smpd2, Metap2, Ppp2r1a, Ubap2, Tnks, Grp, Wwc2, ENSMUSG00000106686, Golga7, Hikeshi, Rnf170,
Camta1, Armh1, Cyrib, Ppih, Txn2, Sptbn1, Vbp1, ENSMUSG00000098434, Alg12, S1pr2, Gm20496, Myl6, Srsf3, Ldaf1, Cbarp, Cplane2, Eif6, Tnc, ENSMUSG00000065676, Gm43362, Tmem126b, Scp2, Snx17, Dis3, Gorab,
Lrch3, Cdk9, Trmu, Vma21, Dffb, Klc3, Spata33, Emd, Dnaja3, Pycr3, Snord110, Abcf2, Ap3b1, Ssb, Copa, Mthfr, Snf8, Mcrip2, Mir30c-2, Slc25a5, Rpl19, Clcn2, Lrsam1, Uaca, Synm,
Mitd1, Rnf141, Birc6, Gm43335, Lemd1, ENSMUSG00000097674, Tomm5, Gm14523, Cdk17, Tbl1xr1, Brinp1, Uri1, Pdzd2, Mir99ahg, Psmd12, Man2c1os, Prdm4, Gm29170, ENSMUSG00000085102, Ccdc127, Fuca2, ENSMUSG00000099853, F730035M05Rik, Gm26559, Ttc39c,
Wdr5, Fen1, Elmo3, Akirin2, Sema6a, Otulinl, Rnu7, Lrrc56, Mrpl44, Nek8, Flicr, Kank2, Dapk2, Rmc1, Rffl, ENSMUSG00000072723, Usp5, Ank, Cep83, Tgfbr3, Drc11, Tfcp2l1, Fis1, Il1a, Schip1,
Mrpl34, Trabd, Pkig, Snx14, Tnfrsf12a, Gnpda1, Wdr35, AW209491, AY074887, Usp31, Naa12, Trappc2b, Ubn2, Akap13, ENSMUSG00000102495, Hace1, Prodh, Glmn, Cldn7, Gm11290, Tmcc3, Polg2, Hmbs, Itm2a, Coq2,
Ddx41, Timcc, Prepl, Gm37652, Tsen15, Trit1, Gm16416, Aip, Gtf3c2, Sympk, Fam98b, Tent4a, Thap7, Nherf2, Eef2, Zscan26, Tef, Pitrm1, Zkscan14, Aste1, Cd2ap, Dvl1, Plscr1, Cmtm6, Ppp1ca,
ENSMUSG00000085039, Ulk4, Klhl12, ENSMUSG00000097462, ENSMUSG00000087176, Thoc2, Irf3, Kit, Txn1, Rcbtb2, Klhl42, Rbbp9, Arhgef28, Lrrfip2, Pde8a, Bysl, Trmt61a, Tnfrsf19, R3hcc1, Hsp90b1, Rbm12b1, Kics2, Cnksr3, Ppil6, Actb,
Aprt, Marchf3, Shroom4, Rpl23, Dgcr2, Prkcd, Med30, Msl1, Gtpbp8, Zswim7, Gid8, Acly, Rps26, Slc1a4, Snhg5, Wdr73, Lect2, Pls3, Nsrp1, Chpf2, Zfp174, Coro1b, ENSMUSG00000086302, Aaas, Gata5,
Hmgcr, Sfr1, Ftl1, Mapk1ip1, Arl4c, Ccnc, Arid5b, Nubp1, Afap1l1, Snx22, 2610005L07Rik, Wdr89, ENSMUSG00000091007, Klhl22, Rnf122, Hsf1, Glrx, Ppl, Acap3, Fbxl6, H1f2, Cmah, Slc31a2, Zfp39, ENSMUSG00000093323,
Rpsa, Adrb1, Erbb2, Kank3, Cep83os, 9230105E05Rik, Bmp3, Gm43051, Sgta, Cebpb, Uap1, Agps, Notch3, Gm43611, Tmem219, Sftpa1, Spry1, Akr1c12, Snrpf, Cmtm8, Ccn3, Adh5, Gng8, ENSMUSG00000097793, Gm42778,
Hsdl2, Entrep3, Stxbp3, Arl6ip4, Orc1, 2010109A12Rik, Gpr107, Rdh1, ENSMUSG00000093085, Bbof1, Vps37d, Itm2b, Rybp, Sbno1, Gm26920, Nup50, Akap8l, Cpt2, Cgn, Sbf2, Xtbd1, Ercc1, Sumf2, Cfap210, Nuf2,
Spty2d1, Atic, Depdc1a, Bcor, Mycbp, Zbtb34, AY512915, Rrp7a, Acat2, Col27a1, Notch1, Ercc3, 2610307P16Rik, Arsa, Gm14281, Trdd2, Eif2b1, Mir210, Marcksl1, ENSMUSG00000099250, Timm17b, Ccdc33, Rfc4, ENSMUSG00000106874, Adad1,
Tax1bp3, Vim, Gm16538, Med22, Gm38200, Arhgap12, Gm24016, Tarbp2, Tor1a, Fgfr3, Mir1938, Fam133b, Gm20522, Mpc1, Smim12, Ccdc159, Klhl18, Ccdc148, Enpp2, Gm11188, Csnk2a2, Mocs2, Pgghg, Csnk1g3, Yrdc,
Osr2, Arfip2, Arl6ip6, ENSMUSG00000092966, Usp14, Stradb, Ebf1, Btbd6, ENSMUSG00000080701, Ncoa5, Egfl7, Wsb2, Pmepa1, Maml2, Snord58b, Gm10778, Slc35d2, ENSMUSG00000097413, Rnpep, Aldh3a2, Ano10, Nr2c2ap, Clptm1, Scnm1, Mir7688,
Sdr42e1, Klhl35, Ap1ar, Gm26205, Rora, Limk2, Gm43182, ENSMUSG00000097093, Hlx, 9530068E07Rik, Arhgef6, ENSMUSG00000099337, Skic8, Zfp703, Reno1, Gm28551, Triap1, Gm11423, Xrcc6, Myo1e, Hnf1b, Smox, Dvl3, Top2a, Ipcef1,
Fsaf1, Syap1, Gm19200, Ilf2, Raver1, Slc43a3, Smim7, Irx2, Vps13a, Nrdc, Ssbp2, Adamtsl4, Prnp, Atp6v1e1, Rplp0, Hspa8, Btbd7, ENSMUSG00000096052, Mir8102, Synj2bp, Tmem38b, Sf3b2, ENSMUSG00000088699, Ppp1r13b, Pold2,
Gatc, Mad2l1bp, Rabac1, Tmem41b, Ctnnal1, Ankrd39, Cops4, Dennd1a, Gm14010, Acvr2a, Terf2, Cacna2d1, Tcf25, Oplah, Mavs, Slco4c1, Hdgfl2, Srrm2, Arnt, Emcn, Map7, 1700001G11Rik, Ubqln4, Srp14, Dis3l,
Stx18, Cebpz, Gpr4, Irak2, Gm4419, Trappc13, Cblb, Ripk4, Rab11fip3, Dancr, A430018G15Rik, Ubxn10, Polr3d, Tmem185b, Gtf3c1, Tlk2, Puf60, Mab21l2, Dyrk1b, Trim25, Plcb1, Kif9, Rad51ap1, Dynlt2b, Fam216a,
Procr, 2700046A07Rik, Zfp593, Rbmx, Etfb, Xrn2, Cyb5a, Kdm4d, Rassf10, Mir30d, Slc39a3, Gm24452, Zfp213, Dusp26, Timm9, Mia2, Plpp5, Snord60, Actn1, 3110040N11Rik, Tmtc2, Psmc3, Sec14l1, Tmed7, ENSMUSG00000073482,
Tbxa2r, Rab8b, Nat2, Dock6, Lrrk2, Cdk19, Zfand4, Ralgds, Slc25a11, Spout1, Trmt112, Trip4, Slc68a1, Abr, Atp6v0b, Rad54l, ENSMUSG00000088185, Gm15232, Pnrc2, Smarcd2, Emc2, Dpy19l4, Gm15663, Nxf1, Gm49607,
H2-K1, Mlf1, Bmal2, Btrc, Edn3, Pcsk5, BC051226, Arhgap19, ENSMUSG00000098342, Sfxn5, Ercc2, Jarid2, Lars2, Fbxo3, Ankrd40, 1110038B12Rik, Fos, Ofd1, Pum1, Dnajc24, Dact1, Ddx19a, Zbtb43, Rab3gap2, Arid4b,
Spcs2, Bend5, Rsad2, Simc1, Arap1, Rad51, Evi5, Gm12438, Ltap1, Gpatch8, Lhx1, Evpl, Taok3, Zscan22, Garem1, 9430015G10Rik, Commd6, Gcdh, Tspan3, 9130008F23Rik, Gm23969, Meak7, Cyren, Tmem106c, Tmem80,
Zfp7, Cep95, Suco, Tcea1, Tmem232, Ube2z, Nucb2, Nme1-nme2, ENSMUSG00000107277, ENSMUSG00000019865, Washc4, Tnfaip2, Zfp945, Mtch2, Fn3krp, Kctd12b, Gm43266, Bmp1, Mysm1, Rsrc2, 4930583K01Rik, Bms1, Ssrp1, Tbx4, Parail,
Gm38042, Astl, Fignl1, Micall2, Wfdc2, Sh2d4b, Ticam1, Arf1, Gpatch11, Gramd2a, Rnf115, Ing3, Cnih4, Gm42509, Zfp367, Fggy, Large2, Trnau1ap, Foxo3, Cbr4, Krtcap2, Cirbp, Rpl32, Siral2, Zfp879,
Rpn1, Bahd1, Zfp661, Gm28424, Igsf5, Septin11, Rabl6, Frmd6, Cfap300, Gm4877, Exosc10, Pik3c2a, Hnrnpab, Timp4, ENSMUSG00000021557, Nsf, ENSMUSG00000099157, Atp2c2, Gm38293, Cisd3, Gm36971, Opa1, Gpsm3, B130034C11Rik, Setx,
Med9, C230035I16Rik, Nol11, Crip2, Gm16124, Zfand2b, Sesn3, Tmem47, Cks1b, Gm23130, Olah, Sf3b4, ENSMUSG00000092222, Idh3b, Supt5, Sik1, Zyg11b, Golga3, Garre1, 2810021J22Rik, Apcdd1, Rbm14, Zfp94, Selenom, Cyc1,
ENSMUSG00000087017, Arhgap11a, ENSMUSG00000085113, Traf6, Zbtb41, ENSMUSG00000087532, Pole, Tbcd, Rell1, Dlc1, Hnrnpa0, Fhl3, Tbpl1, ENSMUSG00000054116, ENSMUSG00000053588, Dpyd, Gm5215, ENSMUSG00000095676, ENSMUSG00000102097, Mcts1, Slc30a7, Senp2, Gm10373, Pms1, Cmss1,
Vps13b, Nup54, Glod4, Adamts3, Cct8, Bcar1, Cklf, Snora17, Bet1l, Rhobtb1, Wdfy3, Git1, Cldn18, Alms1, Gm16275, Rbm5, 4632404H12Rik, Atf7, Rpl15, Sh3d19, Pik3r1, ENSMUSG00000097155, Pde8b, 9230116N13Rik, Asb15,
Frs3, Ncaph, Pbrm1, Raly, Prxl2a, Lrrn3, Zfp369, Zfp467, C2cd2l, Ssbp1, Susd6, Kdm2b, Aldh3b1, Swt1, Stpg2, Ube2g1, Smkr-ps, Rab11fip5, Lzts2, Mmgt1, Gsto1, Mtmr4, Tmem131, Whr1, Fam181b,
Tprg1l, C920021L13Rik, Fam114a1, Hk2, Fau, Asap2, Itga7, D16Ertd472e, Fmo1, Tmc4, Ano8, Bcl6b, P4ha2, Dab2ip, ENSMUSG00000104565, Ptpn22, Nxn, Atg2b, Filip1, Col5a1, Knop1, Kank1, 4931415C17Rik, Lrrc41, Fxr1,
Mcur1, 2810408I11Rik, Sdhaf3, Hdhd2, Tgfb1i1, Acaa1a, Tmem183a, ENSMUSG00000095306, Prpf38a, Cops2, S100a11, Iars1, ENSMUSG00000088562, Agfg1, Suclg2, Tfe3, Fank1, Mrpl57, Usp7, Wdr91, Ttc33, Sra1, Zfp248, Snrnp27, Pgls,
Gm42890, Klhl21, Tmem126a, Ctdp1, Tfeb, Il20rb, Rpl18a, Hectd3, Sh3yl1, Hars1, Npas2, Zfp518b, Gm15999, Stxbp5, Cap1, Trmt10c, Cep164, Gm13842, Nfxl1, Sgsm2, Fbxw17, Plekha3, Gm12849, Eef2k, Ddx19b,
Sdcbp, Atg16l1, Crbn, Capns1, Gnb1l, Yipf4, Rhot1, Actr2, Eml6, ENSMUSG00000089718, Frmd4b, Scrib, Kdm1b, Psmd9, Rpp14, Ackr3, Ang2, Mtrfr, ENSMUSG00000095969, Eif3g, Ccser2, ENSMUSG00000103925, Gtf2f1, Gsto2, F11r,
Lrpap1, Hspe1, Edrf1, Ier3, ENSMUSG00000092512, Smim41, Aif1l, Gm17906, Ctnnbl1, Gtpbp3, Slfn5, Pdrg1, Adamts17, Nfyb, Lsm12, Ppp1r9b, Elf4, Slc44a3, Rgs7bp, Ccdc28b, Gm17308, Camsap1, Mrps18a, ENSMUSG00000082200, Echdc1,
Ube3c, Ppp2r3a, Gm20619, Lrrc47, Kpna3, Troap, Atl2, Coq6, Kidins220, Depp1, Tmem175, ENSMUSG00000015290, Dpcd, Usp28, Eri3, Dmpk, Rad51b, Park7, Mmachc, Csrp1, Cln5, Nr3c1, Fbxl5, Polr2j, Smtnl1,
Arhgap24, Rdm1, Mlf2, Oma1, Cops7a, Gprasp3, Cited4, Gpd2, H3f3aos, ENSMUSG00000084660, Adck2, ENSMUSG00000090861, Cttn, Larp4b, Gm37437, Mir8109, Nufip2, Stk25, Dlk1, Btg3, Mnd1, Carmil1, ENSMUSG00000080359, Deptor, Rab4a,
Smu1, Gm10384, Uqcrh, Snx8, Xxylt1, Rps14, Eps8, Baz1a, Slc12a9, Cxcl17, Pip4k2b, Tmem268, Mtarc2, Lsm1, Immp1l, Pigk, Slc25a51, H4c1, Nemf, Tmem248, ENSMUSG00000097337, Rps27l, Uprt, Ndnf, Fbxl9,
Snrk, Cbx3, Sorbs1, Hycc1, Pdzrn3, Stk40, Hes1, Nbeal2, Tsfm, Atp5f1c, ENSMUSG00000048406, Cfap126, Irgm2, Gm26868, Specc1l, Psma4, Tigd3, Whrn, BC065397, 4930558K02Rik, Zfand1, Rere, Adnp, Thap3, Ddhd1,
Mapk9, ENSMUSG00000097444, Fpgs, Cyb5b, Zfas1, Ap5z1, ENSMUSG00000052429, Ces2b, Mvb12a, Mprip, Cenpf, Chst8, Mir8110, Snn, Cox8a, Clptm1l, 6330403L08Rik, Spata6l, Ipo5, Fnta, Ubc, 1810008I18Rik, Ptgr2, Focad, Tmem143,
Rpia, Mfsd1, Tmtc4, ENSMUSG00000097742, Kat8, Mir8112, Rnf166, Blzf1, Gm7666, Mms22l, Dll1, Fyttd1, Enoph1, Cenpa, Tubgcp2, Mfsd11, Ifitm5, Gm16759, Eeig1, Megf8, Gm16208, ENSMUSG00000089737, 6030442K20Rik, Gm24381, Ciao3,
Fbxl18, Ubap2l, Dnajc13, Lmo7, Thumpd2, Ogfod1, Lgals9, Shpk, Zfp236, Eif4g2, Ctu2, ENSMUSG00000097007, Azi2, Mrps27, Mier1, Prkd3, Gphr, Tmem161b, Gm32250, ENSMUSG00000094471, Gk, Etv5, Urm1, Polr2b, Sclt1,
Nr1h3, Dda1, Gm28382, ENSMUSG00000098374, Chst12, Tnfrsf22, Timm50, Igf2, 4930555A03Rik, Itgb3, Tmem256, Rad9a, Pctp, Tmed1, Btf3l4, Flna, Ddx54, Dlg1, Cep152, Pptc7, Aamp, Dcph1, Tnfsf13os, Cpsf1, Stpg1,
Rprm, Gm13421, ENSMUSG00000084562, Cnnm3, Sec61a1, ENSMUSG00000098496, Zbtb49, Aldh2, Emc1, Fbn1, Esf1, 4933416I08Rik, Arl2bp, Trir, Trim47, Rgs4, Ormdl2, Ccdc40, Aire, Rp2, Kctd5, A730071L15Rik, Ptprs, Xk, Mcmbp,
2410006H16Rik, Trim33, Luc7l, Cldn4, Ppfia1, Midn, Nop14, Mrpl47, ENSMUSG00000097193, Fbxl4, Ssr1, Gm13033, Iqsec2, Aga, 1810010H24Rik, Lima1, ENSMUSG00000097732, Fbxo24, Ndufc1, P2ry1, Noa1, ENSMUSG00000094405, Acy3, Fchsd1, Eaf1,
Gm13270, ENSMUSG00000106269, Gm13838, Per2, Bsg, Dok1, Slc44a1, Tpst1, Trip12, ENSMUSG00000077421, Tmem63a, Ripply3, Krt80, Gm22452, Rbbp6, ENSMUSG00000087579, Lratd2, Gm16740, Cbll1, ENSMUSG00000085735, Ssna1, Snapc5, Agap1, Agrp, Zdhhc7,
Me2, Ino80, Cfap68, Dusp7, Kif5b, Mcm7, Cnbd2, Tmem138, Mxd4, 6430548M08Rik, Rnf103, Gtf2a1, Nfam1, Mir1934, ENSMUSG00000091968, Ctsc, Col24a1, ENSMUSG00000104960, Ubald1, Lats1, Polr2h, Traf3ip2, Gm25894, ENSMUSG00000099189, Zbtb38,
Gtf2b, Mrps10, Lin37, Gm7008, Casp8, Hdac11, Rprd1b, Prx, Slc25a40, Purg, Tsen54, Ube2frt, Anapc1, Cdc42ep1, Mapre1, Coro1c, H13, Casp12, Rcl1, Bcas3, Rrad, Gm12932, Mre11a, Map1a, ENSMUSG00000104497,
ENSMUSG00000099295, Hpcal1, Map3k10, Mmab, 1810055G02Rik, Gm10288, Smim14, Inca1, Ppp1r3c, Slc25a4, ENSMUSG00000087249, Utp25, Mrpl22, ENSMUSG00000085369, Slc38a12, Kctd17, Rhobtb2, Gm17089, Rbak, Usp27x, Cspg4, Gm37415, Cdc42se1, Poc5, ENSMUSG00000103627,
Chn1, Reep5, Gm3411, Kdelr1, Ccl27a, Eno4, Hey1, Tmem258, Slc38a6, Proser2, Il22ra1, Mir152, Ipo4, Ip6k1, Gimap5, Ermp1, Slc68a2, Bnip1, Gm21974, Zfp251, Hspa5, Ntmt1, Ppp1r12a, Nsa2, Cep104,
Tcf7l2, Mir7075, Mir423, Fbl, Atf7ip, Ankfy1, Ppic, Lmcd1, ENSMUSG00000097896, Tm9sf4, Prmt9, Ube2j1, Pcna, Med25, Scyl2, ENSMUSG00000094179, Ciapin1, Gas5, Mipepos, ENSMUSG00000101997, Gcc1, Mrpl52, Gm26549, C1qtnf6, Tmem220,
Srp19, Sf3b3, 1500015A07Rik, Lyrm1, ENSMUSG00000097598, Rplp1, Sgpl1, Naf1, Med6, Pdlim7, Eif4a3, Heg1, Washc3, Nav3, Zfp800, Zfp30, A130010J15Rik, Ralgapb, Lrguk, H4c14, 1110004F10Rik, Akr7a5, Katnbl1, ENSMUSG00000087259, Gm37120,
ENSMUSG00000053442, Prkdc, 5730471H19Rik, Bmyc, Cebpa, Sema7a, Arhgef4, Set, Gm29230, Gm13391, Jak1, Adamts12, Tsc22d2, Adprm, Spdl1, Lgals1, Mlh1, Cmtr2, Eif2a, Nfat5, ENSMUSG00000085583, Zkscan1, Mfn2, Myh9, ENSMUSG00000089529,
Cnn3, Arhgef7, Ctc1, Gga2, Vwf, Tspyl2, Zswim1, ENSMUSG00000087575, Ap1s1, 2510046G10Rik, Gdpgp1, Rusc2, Rnf114, Lama5, Rex1bd, Slc1a1, Tsnax, Actn4, Med13l, Atg16l2, Mir8111, Prps1, Camk1, ENSMUSG00000096388, Cep63,
Arhgef37, Lbx1, Srpk2, Incenp, Mafb, S100a10, Zup1, Dok4, Traip, C1d, Kif24, H2ac18, Rhoq, Dst, Las1l, Pabir1, Gipr, Ncf2, Tpbg, Ccdc191, Slc2a13, Ptrh2, Atp6v1b2, Med16, Tbck,
ENSMUSG00000087355, Klhl36, Rbm10, Itpr3, Efhc1, ENSMUSG00000092848, Stard9, Heatr6, Fam72a, Smurf2, Coq4, Arl1, Ddc, Atp2b1, Eif3c, Sphkos, Glmp, Pea15a, Dhrs1, Coa3, Gm11752, Sox13, Prkacb, ENSMUSG00000065251, Sftpc,
Vav2, Rest, Srbd1, Rrm2b, Gdap2, Banp, Prdx4, Eif4g1, ENSMUSG00000106756, ENSMUSG00000099966, Plod1, Vipas39, Tet1, Tacc3, ENSMUSG00000080415, Pdlim5, Arhgdia, Eif1b, Adh1, Ccdc15, Mtmr6, Exoc1, Slc9a8, Kansl1, Ahctf1,
Tspyl1, 1700066M21Rik, Hnrnpr, Cdkal1, Arl14ep, Dapp1, Msn, Unc50, 6430550D23Rik, Ass1, Lamp1, Gm43817, Gpcpd1, Ppm1k, Ophn1, Gadd45a, Ints3, Odad4, 4732491K20Rik, Rp9, Cited2, Hdac9, Gm25296, Gm16081, Spa17,
Btaf1, Sil1, Traf7, Gm10642, Otulin, Nutf2, Nme2, Cryzl1, Tbk1, Ccdc43, Nagk, Dmp1, Dguok, Bcl9, Ndrg3, 4833420G17Rik, Atp8a1, Txnl1, Gpr137c, Gpat4, Kmt5a, Nf1, Bmx, Mbd2, Fdxacb1,
Mdm2, Nsun5, Ddx24, AA914427, Fam53c, Ssh3, Zc3h7a, Cstb, Cdkl3, Eif1a, Acp2, Fes, Zfp619, Prmt7, Gm14009, Rps15a-ps5, Idh1, Nme1, Hmgxb3, Cavin1, Spns2, Tamalin, Exosc9, Cic, Ppox,
Ube2k, Usf2, Gm9951, Mob1a, Mbtd1, Tbc1d8, Ddx3y, Dynlrb2, Agl, Vdac1, Tppp, Naa35, Wdr55, Niban1, Arfgef2, Lrig2, Fam78b, ENSMUSG00000104750, Haus3, Ppp1r21, Rps28, Krtap10-4, Acsl4, Calr, ENSMUSG00000103898,
Gm24000, Fstl1, 9530082P21Rik, H2bc8, ENSMUSG00000103910, Kdg4, Snap47, C130075A20Rik, Coil, 1700056E22Rik, Slc25a15, Faap100, Smpd3, ENSMUSG00000086008, ENSMUSG00000097123, Gm11464, Marchf5, Wdr76, Abitram, Thrap3, Nrbp2, Meaf6, Pon3, Rad50, Vma12
